Organism: Homo sapiens
Source: Harmonizome dataset GO Molecular Function Annotations
Set type: molecular function
Association: gene-molecular function associations from curated gene annotations
Measurement: association by literature curation

Genes (9):
ATAT1, NAT16, NAA50, NAA60, NAA30, NAA20, NAA11, NAA10, NAA16

Set: peptide n-acetyltransferase activity
Catalysis of the acetylation of an amino acid residue of a peptide or protein, according to the reaction: acetyl-CoA + peptide = CoA + N-acetylpeptide. (Gene Ontology, GO_0034212)
Link: http://amigo.geneontology.org/amigo/term/GO:0034212
